Organism: Homo sapiens
Source: Probes & Drugs

Targets (16):
- GABRA1 (gamma-aminobutyric acid type A receptor subunit alpha1): biochemical pActivity 8.08
- GABRA2 (gamma-aminobutyric acid type A receptor subunit alpha2): biochemical pActivity 8.08
- GABRA3 (gamma-aminobutyric acid type A receptor subunit alpha3): biochemical pActivity 8.08
- GABRA4 (gamma-aminobutyric acid type A receptor subunit alpha4): biochemical pActivity 8.08
- GABRA5 (gamma-aminobutyric acid type A receptor subunit alpha5): biochemical pActivity 8.08
- GABRA6 (gamma-aminobutyric acid type A receptor subunit alpha6): biochemical pActivity 8.08
- GABRB1 (gamma-aminobutyric acid type A receptor subunit beta1): biochemical pActivity 8.08
- GABRB2 (gamma-aminobutyric acid type A receptor subunit beta2): biochemical pActivity 8.08
- GABRB3 (gamma-aminobutyric acid type A receptor subunit beta3): biochemical pActivity 8.08
- GABRD (gamma-aminobutyric acid type A receptor subunit delta): biochemical pActivity 8.08
- GABRE (gamma-aminobutyric acid type A receptor subunit epsilon): biochemical pActivity 8.08
- GABRG1 (gamma-aminobutyric acid type A receptor subunit gamma1): biochemical pActivity 8.08
- GABRG2 (gamma-aminobutyric acid type A receptor subunit gamma2): biochemical pActivity 8.08
- GABRG3 (gamma-aminobutyric acid type A receptor subunit gamma3): biochemical pActivity 8.08
- GABRP (gamma-aminobutyric acid type A receptor subunit pi): biochemical pActivity 8.08
- GABRQ (gamma-aminobutyric acid type A receptor subunit theta): biochemical pActivity 8.08

Compound: PD179038
